GO term: actin filament branching
Species: Candida parapsilosis CDC317
Database: Gene Ontology annotations
Description: The formation of daughter actin filament branches at an angle on the sides of preexisting mother filaments.
Identifier: GO:0090135
Parent terms: is a actin filament organization
Aspect: biological process
Evidence codes: IEA electronic annotation

Genes annotated directly (1):
- WAL1 (actin-binding protein): acts upstream of or within, IEA
